Organism: Homo sapiens
Source: Harmonizome dataset GeneRIF Biological Term Annotations
Set type: biological term
Association: gene-biological term associations from literature-supported statements describing functions of genes
Measurement: association by literature curation

Genes (8):
- BAD (BCL2 associated agonist of cell death)
- BBC3 (BCL2 binding component 3)
- CAV1 (caveolin 1)
- CAVIN3 (caveolae associated protein 3)
- CDK2AP1 (cyclin dependent kinase 2 associated protein 1)
- NPM1 (nucleophosmin 1)
- THEM4 (thioesterase superfamily member 4)
- TNF (tumor necrosis factor)

Set: prkcdbp
protein kinase C, delta binding protein. The protein encoded by this gene was identified as a binding protein of the protein kinase C, delta (PRKCD). The expression of this gene in cultured cell lines is strongly induced by serum starvation. The expression of this protein was found to be down-regulated in various cancer cell lines, suggesting the possible tumor suppressor function of this protein. [provided by RefSeq, Jul 2008] (NCBI Entrez Gene Database, 112464)
